Disease: Anxiety
Species: Homo sapiens
Database: DisGeNET, all sources
UMLS: C0003467
Class: Mental or Behavioral Dysfunction

Score 0.3 or more (1):
SLC6A4

Score 0.1 to 0.3 (365):
BDNF, COMT, DRD2, FMR1, LINC02210-CRHR1, SNCA, HTR2A, MECP2, GTF2I, DAO, GABRG2, GRN, MT-CO2, SOD1, TP53, PINK1, CYP17A1, ERBB4, GNAS, GNRHR, HSPG2, MEN1, MT-ND6, PSEN1, TACR3,
XK, SGCE, PDE10A, PARK7, TARDBP, NIPBL, TLR9, AHI1, EHMT1, KISS1R, LRRK2, C9orf72, LAMA1, HCN1, ADCY5, ANG, SLC25A4, ANXA11, APOE, APP, ARSD, ARVCF, ATP1A3, AVP, OPN1SW,
BMPR1A, CFAP410, CACNA1A, CASR, CCK, CCNF, CLCN4, CLN3, CNR1, CPOX, CRH, CRHR1, CRP, DCTN1, DNMT3A, DSCAM, DUSP6, TOR1A, ELN, EPHA4, ESR1, ACSL4, BPTF, FGF8, FGFR1,
FKBP5, FLII, FPR1, FUS, GABRA1, GABRB3, GABRD, GAD1, GCH1, GLA, GLE1, GM2A, GNA11, GNRH1, GP1BB, GRIN2A, NR3C1, MSH6, HARS1, HBB, HFE, HIVEP2, HLA-DQA1, HLA-DQB1, HMBS,
HNRNPA1, HNRNPH2, HTR1A, IGF1R, IL1B, IL6, ITIH1, ITIH3, ANOS1, KISS1, KRAS, KRT7, LIMK1, LTBP3, EPCAM, MAOA, MAPT, MLH1, KMT2A, MSH2, MSRA, MT-CO1, MT-CO3, MT-ND1, MT-ND4,
MT-ND5, MT-TF, MT-TH, MT-TL1, MT-TQ, MT-TS1, MT-TS2, MT-TW, MYO7A, NDP, NEFH, NEK1, NFIA, NFIX, NONO, NPY, NSF, OCRL, OTX2, PAH, PAK3, PALM, PRKN, PAX6, PCCB,
PDGFB, PFN1, PIK3CA, PMS1, PMS2, PODXL, POLG, PON1, PON2, PON3, PPOX, PPP2R2B, PRKAR1A, PRKAR1B, PRNP, PRPH, PSEN2, PSMD12, PTCH1, PTEN, RAD21, RFC2, RPS20, RREB1, ATXN2,
SCN1A, SCN1B, SCN2A, SCN9A, SLC2A1, SLC20A2, SOX5, SPI1, TAC3, TAL1, TBX1, TCF20, TGFBR2, NKX2-1, TNF, HIRA, UCHL1, UFD1, USH2A, CLRN1, VCP, CLIP2, WFS1, YWHAG, USP7,
ALDH5A1, TAF15, SMC1A, PPM1D, MADD, CDK13, JRK, STX16, FGF17, SQSTM1, CACNA1H, BAZ1B, AIP, USP8, INA, SMC3, VAPB, MAGI1, NDST3, HS6ST1, GTF2IRD1, LMTK1, SEC24C, WSCD2, ZNF646,
MATR3, DNAJC6, AREL1, FIG4, RBX1, USH1C, PQBP1, OPTN, STUB1, BAIAP2, CIB2, DEAF1, STAG2, RAI1, PPARGC1A, SLC38A3, TLK2, KPTN, NISCH, POLG2, TWF2, ARSG, FAN1, NT5C2, UNC13A,
IQSEC2, SPART, NFASC, STAB1, ZCCHC14, FAM120A, VPS13A, ZC3H7B, SATB2, SPECC1L, ADNP, WBP2, MTCH2, WHRN, CHMP2B, DNAH1, NSMF, TBL2, ELP4, MLH3, COQ2, SRPX2, HTRA2, SETD2, TBK1,
UBQLN2, RRM2B, SLC45A1, PDE11A, MLXIPL, RLIM, RSRC1, WAC, SCLY, LARP7, TREM2, TMEM106B, RBFOX1, CNNM2, VPS13C, WBP1L, TTC19, RNF125, PHIP, MSTO1, SETD5, SLC35C1, CHD7, WDR11, ATF7IP,
GLT8D1, HDAC8, ASH1L, KMT2E, TWNK, CELF4, COQ8A, THOC2, JPH3, AS3MT, PCDH19, CACHD1, DENND1A, PROK2, CDH23, SEMA4A, BCL11B, PCDH15, FA2H, KCTD17, SPRING1, AGBL2, PDZD7, WDR82, ASXL3,
CLPB, SPRY4, GPR101, RPS6KL1, ADGRV1, CEP78, KAT8, DTD1, PRRT2, STX1B, TPH2, USH1G, PROKR2, SGCZ, NAGS, DENND1B, ARID2, ARHGAP27, TSNARE1, JMJD1C, CADM2, COPD, MYO1H, PROX2, KANSL1,
MMAB, SLC6A19, ARSI, STIMATE, ERCC6L2, NPSR1, CHCHD10, NPS, MIR9-2HG, TMEM161B-DT, RNF103-CHMP3, STIMATE-MUSTN1, BORCS7-ASMT, LINC01876, LINC02503

Score below 0.1, mostly text-mined (681):
KLK3, GAL, BRCA1, CECR, GAD2, LEP, OXTR, POMC, ADORA2A, FAAH, GRM5, HCRT, RGS2, TAC1, TSPO, DRD4, STX2, HTR2C, SLC6A3, C1QL1, SMIM20, PSS, LOC110806262, AMY1A, AMY1B,
AMY1C, BCHE, CYP2D6, IGF1, IL10, SMCP, NGF, PAEP, TSPAN31, SMS, WAS, ADIPOQ, NANS, MOCOS, ZC4H2, DTNBP1, ADRA2B, CACNA1C, CCKBR, CHRNA4, CTNNB1, EDN1, ESR2, FGF2, HCRTR1,
HSD11B2, HTR1B, CXCL8, NR3C2, NUCB2, CFP, PRL, GALR2, APLN, CARTPT, COPE, SIRT1, ACAD8, RLN3, ACACA, ADCYAP1, ADRA1A, ANK3, BRCA2, BRS3, CRHR2, CYP2C19, DBI, DNASE1L3, EDNRA,
ELK3, FLT4, GLO1, GPR42, GRIA1, GSK3B, HTT, HTR3A, IDO1, INSRR, NOS1, OPRM1, SERPINE1, SERPINB2, PDE4B, PVALB, SAT1, SST, SSTR4, THAS, WASF1, PKD2L1, LPAR2, TBX4, BAG3,
BMS1, WASF2, CXCR6, WASF3, SEPHS1, PDSS1, DISC1, ACKR3, GER, EBPL, TMEM132D, BDNF-AS, ASIC1, ACHE, ADCYAP1R1, ADH1B, AGT, AGTR1, ALDH2, FAS, AR, CALCA, CALM1, CALM2, CALM3,
CASP1, CNR2, CREB1, CTNND2, ACE, DMTN, FGD1, FKBP4, GABRA2, GABRA6, GCG, GHSR, GLI2, GPER1, HDAC2, HTR6, HTR7, CFI, IL1A, IL18, STMN1, LEPR, MC1R, MC4R, MCL1,
MME, MTR, MSMB, NFKB2, NPC1, NPY2R, P2RX7, PAFAH1B1, CNTN3, ABCB1, MAPK3, MAPK8, PROS1, PTGS2, PTMA, PTMAP4, REST, S100A10, S100B, SGCA, SHBG, SLC1A1, SLC6A1, SLC18A2, STAT3,
TACR1, TH, TIA1, TLR2, TPH1, TRPM2, TSC2, UGT2B15, UMOD, YWHAE, PICALM, PER3, ENDOU, NR1D1, SNAP91, ALYREF, RAPGEF3, RBM14, FST, BTG3, SDS, WDHD1, MGLL, ARC, SF3B1,
KANK2, TSKU, CACYBP, MZB1, TET2, DLGAP3, SPX, UBXN11, TP53INP1, UCN3, NLRP3, EXOSC6, TSACC, RSS, OR2AG1, ASXL1, SLC17A8, ANKK1, CPP, MCIDAS, MIR219A1, MIR488, RBM14-RBM4, TEMPS, MTCO2P12,
STIN2-VNTR, ADM, ADORA1, PARP1, ADRB2, AGRP, AGTR2, ALB, ALDH1A1, ALOX15, ALPL, AMD1, AMD1P2, ANGPT2, AOAH, APC, ARSA, ATM, ATP1A2, AVPR1A, AVPR1B, B2M, BCL2, BNIP3, BPI,
SERPING1, VPS51, CAMK2G, CAST, CASP2, CAT, CCKAR, CD6, CD34, CDK5, CDKN2A, CGA, CHGA, CHRM3, CHRNA2, CNP, CNTF, KLF6, CORT, CPD, CPM, CREM, CRHBP, CRYGD, CSF1,
CSF1R, CSTA, CTRL, CUX1, CYBB, CYP1A1, CYP1A2, CYP2B6, CYP2E1, DAP, DBH, DCX, DDC, AKR1C1, DIO3, DLX4, DPYSL2, DRD1, DRD3, RCAN1, DUSP2, DYRK1A, EEF1A2, EIF4E, EIF4EBP1,
ENO1, ENPEP, EP300, EPHA5, EPHB2, EPRS1, EYA1, EZH2, F2R, F9, FAP, FBN1, FDPS, FES, FGF9, FGFR3, FOXG1, FLNA, FLNB, FOLH1, FOS, FSHMD1A, NR5A1, GAST, GABPA,
GABRA5, GALNS, GATA4, GDNF, GFAP, CBLIF, GLI3, GLP1R, MCHR1, GPR26, GPX4, GRIA2, GRIK1, GRM8, GRP, GSR, GSTM1, GSTP1, GUCY2C, GYPA, CFH, NRG1, HLA-B, HMGN1, HNRNPU,
HOXB8, HOXD13, HRAS, HES1, IFNG, IGF2, IGFBP2, IGFBP3, IL1RN, IL2, IL13, IL15RA, IL17A, IRF6, JAG2, JAK2, KCNS1, KPNA1, LGALS3, LIPA, LPA, LPP, MAOB, MAP6, MIF,
MMP2, MMP9, MMP12, MPI, MPO, MST1, MT3, MTHFR, MT-ND2, RNR2, MVD, MYD88, MYH9, MYT1, NEUROD2, NF2, NFE2L2, NHS, NQO2, NOTCH1, NPAS2, NPPA, NPTX2, NPY1R, NRAS,
NT5E, NTF3, NTRK2, NTRK3, OAS3, OAT, OCA2, OPRK1, P4HB, PBX1, PC, SERPINA5, PCYT1A, PDE2A, PDE4A, PEG3, PENK, PER1, VIT, PITX2, PLAG1, PLTP, PLXNA2, PMM2, PNN,
PPARG, PREP, MAP2K5, PSPN, PRODH, PSMB6, PSMB8, PYY, PSMD9, PSPH, PTK7, PTPRZ1, PTPRZ2, RAC1, REG1A, RGS1, RIEG2, RIT1, RPE65, RPS4Y1, RPS19, RYR1, S100A1, S100A12, SCT,
CCL3, CCL4, CCL11, CXCL12, SDHD, SET, PMEL, SLC1A2, SLC1A3, SLC6A2, SLC22A2, SMPD1, SRC, SRD5A1, STXBP3, SYP, TCOF1, TDO2, NR2F1, TGFA, TGFB1, THOP1, TIMP1, TNFAIP3, TP73,
TPO, TRH, TRPC5, TTN, TWIST1, TYMS, UCN, NR1H2, VHL, VIP, TRPV1, LAT2, YY1, GHS, FXR1, MIA, BAS, SYN3, SRPX, GALR3, CPZ, MKNK1, USO1, NPFF, PSMG1,
AKR1C3, CES2, TMEM11, NR1I2, SPHK1, MBD2, BAIAP3, SELENBP1, AIFM1, SYNGR1, SLC33A1, GPR55, TAOK2, HOMER2, HOMER1, MAGED1, ADAMTS2, NPEPPS, TMEM59, BCAR1, CLOCK, PPM1F, SART3, HDAC4, RBM8A,
CASP8AP2, TENM1, GPHN, RIDA, CITED2, GPNMB, NXF1, UNC13B, SLCO1B1, CAMKK2, CD226, NRG3, CPLX1, ALDH1L1, HPSE, SLC26A1, FASTK, RAPGEF4, CIT, CD160, PHB2, NLGN4Y, NLRP1, DKK1, TPX2,
IGSF9B, TTLL5, PHF8, KDM6B, NBEAL2, ARHGEF9, SYNE1, OTP, SEC14L2, SMUG1, TSSK2, PRND, PANX1, FBXO7, PART1, SOSTDC1, SLITRK5, PTPN22, SMR3A, NPTN, SND1, B3GAT1, PDE7B, PCSK1N, APOBEC3C,
DLL1, FLVCR1, PYCARD, CD274, PADI1, PSAT1, KCNIP3, SHANK1, ADIPOR1, ZDHHC9, LEF1, TLR7, SIRT6, ASB1, GHRL, INPP5K, ADA2, NLGN3, CCHCR1, P4HTM, CC2D1A, ULK4, CDCA8, BLOC1S4, CHDH,
ZDHHC7, IFT122, MBD5, ALLC, CPAP, EAF2, GABRQ, SLC50A1, CTNNBL1, SLC17A7, PELI1, NDRG2, CASKIN1, NLGN2, GRHL3, ZNF462, GOLPH3, SIL1, DCLRE1C, CIAO3, CPEB1, PDIA2, RAPH1, DLK2, DUSP26,
EFHD2, PAGR1, SLC52A2, TET1, PPP1R2C, SLC38A1, DOCK8, ARHGAP24, TSSK1B, TMPRSS13, ASCC2, PPP1R9B, CAPS2, LMLN, CREB3L1, ZNF804A, PRDM6, BATF2, INO80C, OSR1, LYPD6, TAAR1, SLC32A1, BPIFA2, CBLN4,
FGFBP3, PWAR1, CBLN2, ZNF92, CENPV, CACNA1G-AS1, NPAS4, MT1DP, NANOS1, MALAT1, MIRLET7D, MIR124-1, MIR137, MIR15A, MIR22, MIR26A2, MIR34A, MIR34B, MDD1, MIR330, MIR338, MBOAT4, LINC00273, MIR579, MIR663A,
CCR2, ZGLP1, LINC01672, PGR-AS1, LOC102723971, CERNA3
